Organism: Homo sapiens
Source: MSigDB 2026.2.Hs, Human Phenotype Ontology

Members (256):
RARA, RBSN, GSS, DBR1, KIT, PIK3CD, RPL18, RPL35A, SRP19, PACS2, RPS17, SASH3, RPS24, EFL1, SPI1, STAT1, RPL9, IL6ST, XIAP, COPZ1, ITPR3, SBDS, MMAA, PML, CXCR2,
C1GALT1C1, VPS13B, PPIL1, SH2D1A, IRF2BP2, DCLRE1C, PTCRA, AARS1, TLR8, TMEM147, THPO, STAT3, PRDX1, CLPB, RPL15, SRSF2, SCO2, UNC93B1, RAC2, EIF2AK3, IL1RN, LAMTOR2, CTLA4, GFI1, FIP1L1,
NABP1, JAGN1, CD40LG, FAAP100, ICOS, EPG5, FANCE, PCCA, FDX2, RPS7, IL36RN, TLR3, SLC37A4, RPL11, FAS, VPS45, TAFAZZIN, SMARCD2, RPL31, TICAM1, USB1, CUBN, MEFV, NCAPG2, GATA2,
RAG2, ACP5, MAD2L2, RC3H1, TCIRG1, RNF113A, HTRA2, CD79B, GATA1, PIK3R1, MMUT, TPP2, ASXL1, TFR2, LYST, SLC46A1, PRF1, ELANE, FNIP1, RPS15A, PRKAR1A, RPL8, ETV6, FBXL4, FANCG,
FANCD2, CSF3R, RECQL4, CD40, VPS33A, MMAB, ARPC5, ADA2, TONSL, MPLKIP, MVK, FH, MYSM1, PTPN6, PIK3CG, SLC19A1, AMOTL1, MYH9, TRAF3, ITCH, BTK, UBE2A, BCOR, LRRC8A, TARS1,
GALE, RPS14, DIAPH1, SLC35A1, FTCD, IGHM, HSCB, CBL, FUT8, AMN, ICOSLG, RPL26, CXCR4, MTR, NRAS, STK4, HEATR3, CDC40, TCF3, RPS26, RPL5, CARS1, RPL35, SAMD9, SEC61A1,
TET2, RPS27, AGA, RAG1, TSR2, SMARCAL1, ABCD4, UNC13D, SLC30A7, NPM1, SRP68, IKBKG, SFXN4, HAX1, RFX5, RELB, FBXW7, FASLG, TBL1XR1, STX11, LMBRD1, SAMD9L, GTF2E2, G6PC3, RFXANK,
MSN, IFNG, IARS2, OTULIN, GTF2H5, PCCB, IRF8, FANCC, FCGR3B, RPS19, EXOC3L2, RPS28, FANCI, MECOM, MTHFD1, SLC35C1, RMRP, RPL17, STXBP2, FMO3, STAT5B, RPS10, ANAPC1, RPL27, ZBTB16,
GINS3, BLNK, TINF2, IRAK4, TBK1, AK2, CASP10, MPO, LRBA, COG4, CAMK2B, CEBPE, LBR, SRP54, MYD88, MMACHC, MDM4, WAS, RPS20, CIITA, AP3D1, RAB27A, TFRC, UGGT1, DNAJC21,
AP3B1, PGM3, TERC, RUNX1, IGLL1, NDUFA6, FOXP3, TDP2, TCN2, ERCC3, PNP, FIBP, MTRR, IL7R, TERT, RPS29, TRAC, DOCK11, FANCA, ZNFX1, ATRX, WDR1, NUMA1, GINS1, ERCC2,
RFXAP, STAT4, NBAS, SF3B1, CRELD1, CD79A

Set: HP_ABNORMAL_NEUTROPHIL_MORPHOLOGY
Abnormal neutrophil morphology. An abnormal form or size of neutrophils. [https://orcid.org/0000-0002-0736-9199]
Exact source: HP:0011992
